GO term: Rpd3L complex
Species: Aspergillus nidulans FGSC A4
Database: Gene Ontology annotations
Description: A histone deacetylase complex which deacetylates histones preferentially in promoter regions. Composed of a two copies of catalytic histone deacetylase subunit (S. pombe Clr6/ S. cerevisiae Rpd3p), an Sds-3 family protein (S. pombe /S. cerevisiae Sds3(p) ), two copies of SIN3 family co-repressor (S. pombe Pst1/ S. cerevisiae Sin3p, a WD repeat protein/ histone chaperone (S. pombe Prw1/ S. cerevisiae Ume1p), and a zf- PHD finger ( S. pombe Png2/ S. cerevisiae Pho23p), plus 4 additional subunits, and associated factors.
Identifier: GO:0033698
Synonyms: Clr6 histone deacetylase complex I/I'; Clr6L complex; Rpd3C(L); Sin3L complex
Parent terms: is a Sin3-type complex
Aspect: cellular component
Evidence codes: IBA biological aspect of ancestor; IEA electronic annotation

Genes annotated directly (2):
- ANIA_01546 (transcriptional regulator SIN3): part of, IEA
- rpdA (histone deacetylase RPD3): part of, IEA

Genes annotated directly: part of, IBA (4):
ANIA_05570, ANIA_08187, ANIA_04694, ANIA_01375
